Organism: Candida albicans SC5314
Source: Gene Ontology annotations
Aspect: biological process
Evidence codes: IBA biological aspect of ancestor

Genes annotated directly: involved in, IBA (4):
CAALFM_C102760WA, CAALFM_C200320WA, CAALFM_C504550WA, CAALFM_C702470CA

GO term: tail-anchored membrane protein insertion into ER membrane
A process of protein insertion into the endoplasmic reticulum (ER) membrane in which a tail-anchored (TA) transmembrane protein is incorporated into an endoplasmic reticulum (ER) membrane. TA transmembrane protein, also named type II transmembrane proteins, contain a single C- terminal transmembrane region.
Identifier: GO:0071816
Synonyms: protein insertion of tail-anchored membrane proteins into ER membrane; tail-anchored membrane protein insertion into endoplasmic reticulum membrane; type II transmembrane protein insertion into ER membrane
Parent terms: is a protein insertion into ER membrane
